Organism: Caenorhabditis elegans
Source: Gene Ontology annotations
Aspect: biological process
Evidence codes: IBA biological aspect of ancestor; IEA electronic annotation; IGI genetic interaction; IMP mutant phenotype

Genes annotated directly (4):
- hsp-90 (Heat shock protein 90): involved in, IMP (has input yap-1; happens during response to heat) PMID:23396260
- par-5 (14-3-3 domain-containing protein;14-3-3-like protein 1): involved in, IMP (has input pop-1) PMID:15066285
- ubql-1 (Ubiquilin): involved in, IGI with F36D4.5 PMID:29666234
- xpo-1 (Exportin-1 C-terminal domain-containing protein;Importin N-terminal domain-containing protein): involved in, IEA

Genes annotated directly: involved in, IBA (6):
npp-6, Y69A2AR.16, ran-5, ran-1, xpo-7, xpo-2

GO term: protein export from nucleus
The directed movement of a protein from the nucleus into the cytoplasm.
Identifier: GO:0006611
Synonyms: protein export from cell nucleus; protein export out of nucleus; protein transport from nucleus to cytoplasm; protein-nucleus export
Parent terms: is a intracellular protein transport; is a nuclear export
